Organism: Mus musculus
Source: miEAA, KEGG mature

microRNAs (29):
mmu-miR-15a-5p, mmu-miR-181a-5p, mmu-miR-181b-5p, mmu-miR-1896, mmu-miR-223-3p, mmu-miR-24-3p, mmu-miR-26a-5p, mmu-miR-301b-3p, mmu-miR-30e-5p, mmu-miR-329-3p, mmu-miR-3473d, mmu-miR-34b-3p, mmu-miR-34b-5p, mmu-miR-362-3p, mmu-miR-369-3p, mmu-miR-374c-5p, mmu-miR-377-3p, mmu-miR-425-5p, mmu-miR-466f, mmu-miR-466f-3p, mmu-miR-466f-5p, mmu-miR-466i-3p, mmu-miR-466q, mmu-miR-467f, mmu-miR-669c-3p,
mmu-miR-674-5p, mmu-miR-698-3p, mmu-miR-703, mmu-miR-7b-5p

microRNA set: Protein export
